# intestine

Organism: Caenorhabditis briggsae
Source: WormBase anatomy annotations

A chain of very large cuboidal cells forming a wide central lumen in which food arrives from the posterior pharynx, is digested, and from which waste products proceed to the rectum.  Intestinal rings form in groups of two and four cells surrounding the common lumen; thus the epithelium is only one cell deep at any point, with neighboring cells firmly secured to their neighbors by apical adherens junctions.  These cells have very large nuclei and many large vacuoles, yolk granules, and other inclusions; the latter increase in number and electron density as the animal ages.

Genes expressed here (3):
- Cbr-ges-1 (Protein CBR-GES-1): WBPaper00004994
- Cbr-pgp-13 (Protein CBR-PGP-13): WBPaper00028961
- Cbr-pgp-3 (Protein CBR-PGP-3): WBPaper00028961

Further genes annotated to more specific terms (1):
- Cbr-csr-1 (Protein CBR-CSR-1)

Identifier: WBbt:0005772
Parent terms: is a organ; part of digestive tract; part of alimentary system
Child terms with annotated genes: intestinal cell (1)
